Term: hereditary multiple exostoses
Species: Homo sapiens
Database: DISEASES (Jensen lab), knowledge channel; confidence from 1 to 5
Description: An exostosis that has material basis in a mutation on the genes EXT1, EXT2 and EXT3 which results in multiple bony spurs throughout a child's growth.
Identifier: DOID:206
Synonyms: Bessel-Hagen disease; diaphyseal aclasis; Familial Exostoses; Familial Exostosis; Hereditary Deforming Chondrodysplasia; Hereditary Deforming Chondrodysplasias
Parent terms: is a autosomal dominant disease; is a exostosis; is a Osteochondromatosis; is a Hereditary Neoplastic Syndromes
Child terms with annotated genes: Potocki-Shaffer syndrome (3)

Genes annotated directly (2):
- EXT1 (exostosin glycosyltransferase 1): confidence 5, MedlinePlus | confidence 4, UniProtKB-KW
- EXT2 (exostosin glycosyltransferase 2): confidence 5, MedlinePlus | confidence 4, UniProtKB-KW

Further genes annotated to more specific terms (2):
ALX4, PHF21A
